microRNA set: phosphatidylinositol 3-kinase catalytic subunit binding (GO:0036313)
Species: Mus musculus
Database: miEAA, GO Annotations indirect mature

microRNAs (2):
mmu-let-7b-5p, mmu-miR-340-5p
